# sensory perception (GO:0007600)

Organism: Mus musculus
Source: miEAA, GO Annotations indirect mature

microRNAs (25):
- mmu-miR-466n-3p
- mmu-miR-568
- mmu-miR-24-3p
- mmu-miR-7217-5p
- mmu-miR-297b-3p
- mmu-miR-669c-3p
- mmu-miR-466d-3p
- mmu-miR-7013-3p
- mmu-miR-297c-3p
- mmu-miR-467c-3p
- mmu-miR-466a-3p
- mmu-miR-466q
- mmu-miR-466f-3p
- mmu-miR-1195
- mmu-miR-3089-5p
- mmu-miR-467d-3p
- mmu-miR-467b-3p
- mmu-miR-883a-3p
- mmu-miR-467e-3p
- mmu-miR-3572-3p
- mmu-miR-3106-5p
- mmu-miR-467f
- mmu-miR-467g
- mmu-miR-466e-3p
- mmu-miR-883b-3p
